Gene list: Esotropia
Species: Homo sapiens
Database: Enrichr library Jensen DISEASES
Set type: genes associated with a disease
Resource: http://diseases.jensenlab.org/

Genes (11):
- CD200 (CD200 molecule)
- COG8 (component of oligomeric golgi complex 8)
- EBP (EBP cholestenol delta-isomerase)
- EIF4ENIF1 (eukaryotic translation initiation factor 4E nuclear import factor 1)
- LMLN (leishmanolysin like peptidase)
- PLAAT3 (phospholipase A and acyltransferase 3)
- PRELID1 (PRELI domain containing 1)
- RPL18 (ribosomal protein L18)
- UBE2A (ubiquitin conjugating enzyme E2 A)
- UNC79 (unc-79 subunit of NALCN channel complex)
- UNC80 (unc-80 subunit of NALCN channel complex)
